# Toluene 2,4-Diisocyanate

Organism: Homo sapiens
Source: Enrichr library PhenGenI Association 2021
Set type: genes mapped to variants associated with a trait
Resource: https://www.ncbi.nlm.nih.gov/gap/phegeni

Genes (257):
ACMSD, ACTG1P14, ADAM20P3, ADAMTSL1, ADCY8, ADCY9, ADGRA1, AIPL1, AJAP1, ALDH1A2, ALDH7A1, ANP32CP, ANXA1, AP3B1, ARHGAP15, ARHGAP24, ARPC3P5, ARRDC4, ASAP1-IT1, ASAP2, ASXL3, ATP1A1, ATP6V1E1P2, ATRN, BDP1P,
BLM, BMPER, BNC2, BRI3P2, BTF3P14, C6orf118, CACNA2D1, CACNG3, CASC15, CAVIN3, CCDC167, CCDC178, CCDC33, CCNT2-AS1, CDH17, CDK7P1, CETP, CIBAR1-DT, CLSTN1, CMYA5, CNTN4, COL12A1, COX7A2, CREB5, CSMD1,
CXCR4, DARS1, DKK3, DPH1, DPT, DYNC2H1, EFCAB12, EFHD1, ENTPD6, EPHA4, EPHA7, EPS15P1, FAM169BP, FAM32EP, FBXL7, FBXL7-AS1, FBXO8, FERD3L, FIGN, FOXL1, FTCDNL1, FURIN, FZD10-AS1, GABRB3, GALNT18,
GAPDHP57, GAPDHP58, GFRA2, GIGYF2, GLI2, GLRX5, GOT2P4, GRAMD2B, GREB1, GUSBP1, HERC2, HIGD1AP6, HMGN1P19, HNF4G, HSD3BP1, HSP90AB2P, HSPA9P1, IFT122, IL2RA, ITGA8, JAZF1-AS1, KCND3-IT1, KLF13, KLKP1, KRT7,
KRT81, KRT86, LINC00276, LINC00290, LINC00330, LINC00528, LINC00589, LINC00626, LINC00635, LINC00900, LINC00929, LINC00939, LINC01029, LINC01043, LINC01091, LINC01134, LINC01168, LINC01231, LINC01425, LINC02209, LINC02906, LINC02909, LMO3, LOC101929172, LOC101929384,
LOC101929484, LOC284241, LOC401040, LRP1B, LUC7L2, MAB21L3, MAPK4, MCPH1, MICAL2, MIR211, MIR2467, MIR3125, MIR4268, MIR5000, MKX, MMP13, MPP7, MRO, MSRB2, MTHFD2P5, MTND2P11, MTND2P7, MYLIP, NACAP9, NDUFA5P6,
NEDD4L, NFASC, NFATC1, NIN, NOL4, NPAS3, NREP, NSMCE3, OR10J3, OR10J7P, OTOG, PARD3B, PARVA, PAX3, PCDH7, PDZRN4, PGBD3P3, PIK3CD, PITPNC1, POLR2M, PPP1R2P8, PRICKLE2, PRKCE, PRPS1P1, PRTFDC1,
PTPN3, PTPRD, PTPRT, PYGB, QKI, QTMAN, RAB9BP1, RANP6, RAPGEF6, RARRES1, RBMX2P4, RD3, RIPOR2, RNA5SP156, RNA5SP173, RNA5SP189, RNA5SP234, RNA5SP75, RNF32-DT, RNU7-34P, RORB, RPL10P11, RPL15P15, RPL21P17, RPL21P96,
RPL23AP28, RPL23AP54, RPL24P7, RPL26P21, RPL30P3, RPL32P20, RPL35AP15, RPL39P30, RPL4P5, RPL7L1P4, RPLP0P7, RPS17P2, RPS18P10, RPS26P24, RPS3AP17, RPS3AP24, RYR1, SALL3, SALL4P5, SEMA6D, SH3PXD2A, SHH, SLC29A3, SLC30A1, SLC5A12,
SLC6A12, SLCO1A2, SMIM31, SMPD1, SNAP25, SPACA7, SPRING1, SQOR, SRIP1, ST13P6, STARD4-AS1, SYT9, TCL6, TENM3, THPO, TJP1, TMEM131L, TMEM132D, TMEM26, TMEM97P2, TRE-TTC2-1, TRI-AAT11-1, TUT7, TWIST1, TXNL1P1,
TXNP3, UBA52P9, UBBP5, VCAN, ZBTB16, ZFAT, ZFP42
